# Atrophy

Organism: Homo sapiens
Source: Rat Genome Database disease ontology annotations
Further genes annotated only to more specific terms: 437
Evidence codes: EXP inferred from experiment; IAGP association of genotype and phenotype; IEP expression pattern

Decrease in the size of a cell, tissue, organ, or multiple organs, associated with a variety of pathological conditions such as abnormal cellular changes, ischemia, malnutrition, or hormonal changes.

Genes annotated directly (14):
- AHR (aryl hydrocarbon receptor): EXP from CTD PMID:20961953
- ASAH1 (N-acylsphingosine amidohydrolase 1): IAGP from ClinVar PMID:25741868
- CLN6 (CLN6 transmembrane ER protein): EXP from CTD PMID:23789114
- CLU (clusterin): EXP from CTD PMID:21536718
- CYP1A2 (cytochrome P450 family 1 subfamily A member 2): EXP from CTD PMID:20961953
- ENO2 (enolase 2): severity, IEP PMID:20105309
- FERMT1 (FERM domain containing kindlin 1): IAGP PMID:12668616
- IL1RN (interleukin 1 receptor antagonist): EXP from CTD PMID:7637259
- MAPK3 (mitogen-activated protein kinase 3): EXP from CTD PMID:16391472
- RPS6KB1 (ribosomal protein S6 kinase B1): EXP from CTD PMID:16391472
- SLC1A1 (solute carrier family 1 member 1): EXP from CTD PMID:22575539
- SMN1 (survival of motor neuron 1, telomeric): IAGP from ClinVar PMID:12515823
- STAT3 (signal transducer and activator of transcription 3): EXP from CTD PMID:16391472
- TRIM63 (tripartite motif containing 63): EXP from CTD PMID:19168726

Identifier: DOID:9004462
Synonyms: Atrophies
Parent terms: is a Anatomical Pathological Conditions
Child terms with annotated genes: early onset progressive encephalopathy with brain atrophy and thin corpus callosum (1); childhood-onset neurodegeneration with brain atrophy (1); infantile cerebral and cerebellar atrophy with postnatal progressive microcephaly (1); optic atrophy (305); muscular atrophy (140); NEURODEVELOPMENTAL DISORDER WITH CEREBRAL ATROPHY AND VARIABLE FACIAL DYSMORPHISM (1); Progressive Microcephaly with Seizures and Cerebral and Cerebellar Atrophy (1); hippocampal atrophy (2); NEURODEVELOPMENTAL DISORDER WITH SEVERE MOTOR IMPAIRMENT, ABSENT LANGUAGE, CEREBRAL HYPOMYELINATION, AND BRAIN ATROPHY (1); NEURODEVELOPMENTAL DISORDER WITH MICROCEPHALY, SEIZURES, AND BRAIN ATROPHY (1); NEURODEVELOPMENTAL DISORDER WITH EPILEPSY AND BRAIN ATROPHY (1); NEURODEVELOPMENTAL DISORDER WITH SEIZURES AND BRAIN ATROPHY (1)
